# PA2G4 (proliferation-associated 2G4)

Organism: Homo sapiens
Source: ChEA3 tissue library, other lower GI
Content: genes co-expressed with the factor in samples of this tissue

Co-expressed genes (300):
RPS21, NME2, PHPT1, RBM8A, BANF1, RPL38, PFDN5, RPL23A, TRMT112, RPS28, SNRPB, PSMC3, ATP5MF, SNRPD2, ATP5MG, POLR2F, NDUFB8, TIMM8B, NDUFB9, SNU13, RPS15, LSM7, UQCC2, PARK7, COX6B1,
TOMM7, RPS10, RPL19, MRPS21, PSMB3, RPL36, NDUFAF3, OTUB1, RPS29, MRPL51, ELOB, TMEM18, RPS14, APRT, COXFA4, NHP2, COPS6, TMEM256, ATP6V1F, SSR4, CBY1, RPL36AL, TOMM5, MRPS15, UQCRH,
UXT, TOMM6, RPS9, NDUFS5, NDUFB2, DPM3, ANAPC11, EEF1D, SNRPD3, RPL18, MRPL24, UBXN1, COX7C, SNRPF, SNRPD1, COX8A, HSD17B10, ATP5MC2, NDUFA13, COPE, SNRPB2, UFC1, MYL6B, COMMD6, MRPS12,
PFDN2, NME1, MRPL20, GABARAP, RPL27A, CWC15, AP2S1, TMSB4XP4, TMA7, SNRPC, THAP3, TBCA, COX6C, PSMB7, TIMM13, RPS13, POLR2L, VPS28, ATP5MJ, PDAP1, TMEM258, ERGIC3, NDUFS8, BTF3, TRAPPC1,
EIF3K, PSME1, ZNHIT1, NDUFA11, KRTCAP2, ATP5MC1, BEX3, COX7B, MRPS16, NDUFB11, NEDD8, NAA38, WDR83OS, MTX1, PAM16, RPL37, NDUFA2, MRPL57, SRP14, SELENOW, UQCR11, COPS9, TMA16, TXN2, SELENOH,
RPL31, FAU, C12orf57, POLR2I, SCNM1, DGUOK, NDUFB7, COX4I1, TRAPPC4, EIF2S2, NBDY, CSNK2B, MYG1, RPL29, NDUFS6, EIF3G, CIAO2B, EIF4E2, PET100, ATP5IF1, RPS17, ATP5PF, TRAPPC2L, RBX1, CHID1,
CUTA, MRPL40, PSMB1, NDUFA12, NDUFV2, XRCC1, SAP18, SEM1, PIN1, PQBP1, TECR, NDUFA3, GPATCH4, SURF6, TADA3, ROMO1, DPCD, RUVBL2, DDX41, MRPS11, NUDC, UBA52, RNASEH2C, DYNLL1, POLR2J,
TMEM11, UQCR10, FAM32A, RPP21, TIMM44, IDH3G, HIGD2A, RPL30, RPS25, CNPY3, SNRPA, PDCD5, RAB13, KNOP1, PSMB5, GET3, RNASEK, SF3B6, FMC1, SLC25A11, BLOC1S1, UQCRQ, ARF5, SIVA1, OST4,
BOLA2B, RUVBL1, NUTF2, STUB1, IFT43, ATP5PO, C11orf98, RPS15A, MRPL55, CKLF, COX6A1, NDUFAF2, NDUFC1, NSA2, MRPL53, COX7A2, PSMA7, SCAND1, COMMD4, SPAG7, MICOS10, DBI, PTRHD1, ABCF1, FKBP2,
PSMB6, PIN4, NSMCE1, RPL24, PNKD, NDUFS7, MGMT, FSAF1, MRTO4, FIS1, PPIH, MRPL48, ELOF1, LAMTOR4, HMOX2, ATOX1, HCFC1R1, G6PC3, CCDC124, EMC4, MRPL52, NACA, SPCS1, ERCC1, NME3,
CCDC12, CHCHD5, RNF7, EIF3I, STOML2, LSM3, EMG1, RPL11, RPL34, SERF2, RPS23, COMMD1, ZCCHC17, USE1, MEA1, DMAC1, NABP2, BSCL2, BUD31, GTF2F1, LAMTOR2, TMEM9, THAP7, NUBP2, RPL26L1,
URM1, MICOS13, FRG1, ADRM1, RPS26, MRPL27, MRPL14, SEC11A, APOBEC3C, CCDC51, S100A13, TRMT1, CDC37, MPG, TBCB, SGF29, RPS5, POLR2G, MRPL43, MRPL2, CTC-260F20.3, DHPS, SAP30BP, NDUFA6, RRP7A
